Organism: Saccharomyces cerevisiae S288C
Source: Alliance of Genome Resources disease annotations
Evidence codes: IEA electronic annotation

Associated genes (7):
- LAT1 (dihydrolipoyllysine-residue acetyltransferase): marker via orthology, IEA based on Dlat (Rno)
- IRA2 (Ras GTPase activating protein IRA2): implicated via orthology, IEA based on Nf1 (Dme)
- EFT2 (elongation factor 2): marker via orthology, IEA based on Eef2 (Rno)
- EFT1 (elongation factor 2): marker via orthology, IEA based on Eef2 (Rno)
- YHB1 (flavohemoglobin): marker via orthology, IEA based on Ngb (Rno)
- GLR1 (glutathione-disulfide reductase GLR1): marker via orthology, IEA based on Gsr (Rno)
- IRA1 (GTPase-activating protein IRA1): implicated via orthology, IEA based on Nf1 (Dme)

Further genes annotated to more specific terms (15):
CKI1 CUP9 EKI1 HMX1 HRR25 PAA1 PHR1 PTP1 PTP3 SMF1 SMF2 SMF3 SPT15 STE6 TOF1

Disease: sleep disorder
A disease of mental health that involves disruption of sleep patterns.
Identifier: DOID:535
Synonyms: long sleeper syndrome; non-organic sleep disorder; sleep disorders; Sleep Related Neurogenic Tachypnea; Sleep Wake Disorder; sleep wake disorders
Parent terms: is a disease of mental health; is a Neurologic Manifestations
Child terms with annotated genes: advanced sleep phase syndrome (4); Dyssomnias (15); Parasomnias (6)
